activation of immune response
Mus musculus, Gene Ontology annotations

Any process that initiates an immune response.

Identifier: GO:0002253
Parent terms: is a immune system process; is a positive regulation of immune response
Child terms with annotated genes: activation of innate immune response (252); immune response-activating signaling pathway (382); complement activation (51)
Aspect: biological process
Further genes annotated only to more specific terms: 462
Evidence codes: IMP mutant phenotype

Genes annotated directly (2):
- Trex1 (three prime repair exonuclease 1): acts upstream of or within, IMP PMID:18045533
- Nod2 (nucleotide-binding oligomerization domain containing 2): acts upstream of or within, IMP PMID:15692051
